Factor: ZNF26 (zinc finger protein 26)
Species: Homo sapiens
Database: ChIP-Atlas target genes
Method: ChIP-seq peaks within 1 kb of the transcription start site, averaged over public experiments; at most 1,000 genes are listed

Genes ranked by mean peak score (55):
OSBPL9 CASP7 STAT6 PFKM BBC3 PPP2R3A CYP4F11 UAP1 F3 CASC3 ZNF683 GPR137 SRGAP1 RASD2 CLCN5 ZNF773 PAXBP1 ZNF233 SPRING1 RNFT2 ZNF829 ZNF568 CCL8 TEX19 UHRF1
ARRDC5 CACNB4 GBA1 LYPD5 SPACA6 BTN2A2 ARFGEF2 ZNF260 POLR2J3 ZNF527 FOXS1 ECE1 PAFAH2 ZNF566 PEX3 ADAT2 CHRFAM7A ZNF571 ZNF540 SMAP2 SELL COL6A1 ACTN2 COQ8B NDUFS7
CHD4 FOXK1 UBE2I ZNF383 CIC
